TG(20:4(8Z,11Z,14Z,17Z)/18:1(9Z)/22:6(4Z,7Z,10Z,13Z,16Z,19Z))
Homo sapiens, Harmonizome dataset HMDB Metabolites of Enzymes

Link: http://www.hmdb.ca/metabolites/HMDB55589
Set type: metabolite
Association: protein-metabolite associations by manual literature curation
Measurement: association by literature curation

Genes (34):
APOA1, APOA4, APOA5, APOB, APOC3, APOE, CD36, CEL, CES1, CETP, CPT1A, CPT1B, CPT2, DGAT1, DGAT2, LIPA, LIPC, LIPE, LIPF, LIPG, LPL, MGLL, MOGAT1, MOGAT2, MOGAT3,
MTTP, P4HB, PLB1, PNLIP, PNLIPRP1, PNLIPRP2, PNPLA3, PNPLA4, SLC27A1
